selenium binding
Drosophila melanogaster, Gene Ontology annotations

Binding to a selenium (Se) ion.

Identifier: GO:0008430
Parent terms: is a small molecule binding
Aspect: molecular function
Evidence codes: IEA electronic annotation

Genes annotated directly (1):
- CG7966 (uncharacterized protein): enables, IEA
